Organism: Homo sapiens
Source: Gene Ontology annotations
Aspect: biological process
Evidence codes: IBA biological aspect of ancestor; IDA direct assay; IEA electronic annotation; IMP mutant phenotype; ISS sequence or structural similarity; TAS traceable author statement

Genes annotated directly (9):
- CKAP5 (cytoskeleton associated protein 5): involved in, TAS PMID:26323690
- KIF18A (kinesin family member 18A): involved in, IDA PMID:17346968; IBA; IEA
- KIF18B (kinesin family member 18B): involved in, IDA (happens during mitotic cell cycle) PMID:21820309; IBA; IEA
- KIF24 (kinesin family member 24): involved in, IDA PMID:21620453; IBA; IEA
- KIF2A (kinesin family member 2A): involved in, TAS PMID:26323690; IEA
- KIF2B (kinesin family member 2B): involved in, IMP PMID:19060894; TAS PMID:26323690; IEA
- KIF2C (kinesin family member 2C): involved in, IMP PMID:19060894; IDA PMID:21820309; TAS PMID:26323690; IEA
- NCKAP5L (NCK associated protein 5 like): involved in, IMP PMID:26485573; IBA
- STMN1 (stathmin 1): acts upstream of or within, IDA PMID:9880330 | involved in, IMP PMID:10675326; IBA

Genes annotated directly: involved in, IBA (6):
- KATNB1 (katanin regulatory subunit B1)
- NCKAP5 (NCK associated protein 5)
- STMN2 (stathmin 2)
- STMN3 (stathmin 3)
- STMN4 (stathmin 4)
- STMND1 (stathmin domain containing 1)

Shown not to apply (1):
- KIF14 (kinesin family member 14): involved in, ISS

Further genes annotated to more specific terms (2):
- KIF19 (kinesin family member 19)
- CCSAP (centriole, cilia and spindle associated protein)

GO term: microtubule depolymerization
The removal of tubulin heterodimers from one or both ends of a microtubule.
Identifier: GO:0007019
Synonyms: microtubule disassembly; microtubule shortening
Parent terms: is a microtubule polymerization or depolymerization; is a protein depolymerization; is a supramolecular fiber organization
Child terms with annotated genes: cytoplasmic microtubule depolymerization (1); plus-end specific microtubule depolymerization (1); mitotic spindle microtubule depolymerization (1)
